Organism: Homo sapiens
Source: Rat Genome Database disease ontology annotations
Evidence codes: IAGP association of genotype and phenotype

Genes annotated directly (1):
- EXOC3L2 (exocyst complex component 3 like 2): IAGP from ClinVar; IAGP from OMIM

Disease: brain malformation renal syndrome
A syndrome characterized by brain abnormalities, Dandy-Walker malformation, and renal dysplasia that has material basis in homozygous mutation in the EXOC3L2 gene on chromosome 19q13.
Identifier: DOID:0070850
Synonyms: BMRS; EXOC3L2-RELATED CONDITION
Parent terms: is a autosomal recessive disease; is a kidney disease; is a Nervous System Malformations
